Organism: Danio rerio
Source: ZFIN single-gene phenotypes, by affected structure or process
Aspect: biological process

Genes whose perturbation gives this phenotype (3):
- tbxta (T-box transcription factor Ta): (process quality) tbxta<b160/b160> (AB) ZDB-PUB-961014-748; (process quality) tbxta<b195/b195> ZDB-PUB-961014-748
- pacsin3 (protein kinase C and casein kinase substrate in neurons 3): (process quality) WT + MO1-pacsin3 ZDB-PUB-091215-55
- noto (notochord homeobox): (disrupted) noto<n1/n1> (AB) ZDB-PUB-961014-389; (process quality) noto<n1/n1> (AB) ZDB-PUB-961014-748

Further genes annotated to more specific terms (10):
atp6v0ca, atp6v1e1b, atp6v1f, cav1, cltca, dstyk, lamb1a, unm_tku3, vps11, vps18

Phenotype: notochord cell differentiation
The process in which relatively unspecialized cells acquire specialized structural and/or functional features cells that make up the notochord. Differentiation includes the processes involved in commitment of a cell to a notochord cell fate.
Identifier: GO:0060034
Parent terms: is a cell differentiation; part of notochord development
Child terms with annotated genes: notochord cell development (10)
